microRNA set: LILRB1
Species: Homo sapiens
Database: miEAA, miRTarBase mature

microRNAs (18):
hsa-miR-1252-3p hsa-miR-143-3p hsa-miR-190a-3p hsa-miR-329-3p hsa-miR-335-3p hsa-miR-362-3p hsa-miR-3662 hsa-miR-377-3p hsa-miR-3941 hsa-miR-4708-5p hsa-miR-4770 hsa-miR-4775 hsa-miR-4789-3p hsa-miR-4789-5p hsa-miR-5011-5p hsa-miR-603 hsa-miR-6088 hsa-miR-8485
